Organism: Mus musculus
Source: miEAA, miRTarBase mature

microRNAs (7):
mmu-miR-1933-3p, mmu-miR-3074-2-3p, mmu-miR-324-3p, mmu-miR-431-5p, mmu-miR-669e-5p, mmu-miR-677-5p, mmu-miR-706

microRNA set: Ednra
